Organism: Drosophila melanogaster
Source: FlyBase phenotype annotations (phenotypic class, or the anatomical structure affected)

Genes whose perturbation gives this phenotype (1):
- LanB1 (LanB1): LanB1<1B1> PMID:19906841

Phenotype: muscle cell of metathoracic ventral longitudinal muscle 1
Any muscle cell (FBbt:00005074) that is part of some metathoracic ventral longitudinal muscle 1 (FBbt:00058415).
Identifier: FBbt:00000584
Synonyms: T3 VL1 cell
Parent terms: is a metathoracic ventral longitudinal muscle cell; is a muscle cell of ventral longitudinal muscle 1; part of metathoracic ventral longitudinal muscle 1
